# neurotransmitter metabolism variant

Organism: Caenorhabditis elegans
Source: WormBase phenotype annotations

Animals exhibit variations in any chemical reaction or pathway involving neurotransmitters compared to control animals. Neurotransmitters are any of a group of substances that are released on excitation from the axon terminal of a presynaptic neuron of the central or peripheral nervous system and travel across the synaptic cleft to either excite or inhibit the target cell.

Genes whose perturbation gives this phenotype (1):
- cat-1 (Major facilitator superfamily (MFS) profile domain-containing protein): (allele) WB:WBVar00143752

Further genes annotated to more specific terms (24):
ain-2, amx-2, B0019.5, bas-1, basl-1, cat-2, cat-3, cat-4, che-3, daf-10, dat-1, eat-2, egl-44, egl-46, egl-5, grk-2, ham-2, ham-3, hlh-3, osm-3, ptps-1, scc-2, swip-10, W02B3.8

Identifier: WBPhenotype:0000221
Parent terms: is a organism metabolism processing variant
Child terms with annotated genes: serotonin metabolism variant (16); dopamine metabolism variant (9); octopamine metabolism variant (3)
